Organism: Homo sapiens
Source: Enrichr library Enrichr Submissions TF-Gene Coocurrence
Set type: genes that most often occur with a transcription factor in gene lists submitted by users
Resource: http://amp.pharm.mssm.edu/Enrichr

Genes (299):
ABCA7, ABCB1, ADA, ADO, AHRR, AP5B1, APOLD1, ARHGAP45, ARHGEF2, ARID3A, ASXL1, ATF4, ATG4D, ATXN2L, AURKB, B3GALT6, B3GNT2, B4GALT7, BACH2, BCL9L, BHLHE40, BLM, BRWD1, C2CD2L, CAMTA1,
CAVIN1, CBX7, CCDC71, CCDC85B, CCDC86, CCL2, CD2BP2, CDC25A, CDC37, CDH1, CDKN2D, CEBPB, CELF3, CELSR3, CENATAC, CEP72, CIRBP, CLMB, CLN3, CPEB4, CREM, CRTC3, CSTB, CTDSP1, CTIF,
CXCL2, CXCL8, CYTH2, DBN1, DBP, DCLRE1B, DCTPP1, DDR2, DEDD, DELE1, DIPK1B, DNAJB4, DNAJC4, DNMT1, DNPEP, DUSP1, E2F3, EFNA2, EGR1, EGR2, EPRS1, ERAP1, ERBB2, ERRFI1, ESRRA,
F11R, FADS1, FAM193B, FBH1, FBRS, FERMT3, FKBP2, FKRP, FLNC, FOS, FOSL1, FOSL2, FOXO1, FUBP1, FURIN, GDF15, GLS, GMEB2, GNPDA1, GPI, GPR137, GPSM1, GRK6, GRWD1, H2AX,
HCN3, HDAC7, HELZ2, HHAT, HHEX, HIC2, HOOK2, HSD17B1, HYOU1, ICAM1, ID3, IFIH1, IKZF1, IL10RB, IL15RA, INAVA, INO80, INPP5E, IP6K2, IQCE, IRF1, IRF8, ITGAL, ITPKA, JAK2,
JDP2, JUN, JUNB, KCNH4, KEAP1, KIF21B, KRI1, LAMB2, LFNG, LIF, LIME1, LITAF, LNPEP, MACROD1, MACROH2A1, MAP3K8, MARS2, MELTF, MEX3A, MIDN, MLH3, MRPL4, MRTFA, MUM1, MXD3,
MYL11, NAGLU, NCOA3, NDST2, NFIL3, NFKB1, NGEF, NOL4L, NOTCH1, NSD1, NUCB1, NUDT22, NUPR1, OLFML3, ORMDL3, OSER1, P2RY11, P4HTM, PDE4A, PDGFB, PDLIM7, PDPK1, PER3, PFKFB3, PHGDH,
PHLDB1, PHTF1, PITX1, PLAGL2, PLAU, PLEKHA4, PLK1, POLR1B, POLR1G, PPAN, PPDPF, PPIF, PPP1R12C, PPP1R14B, PPP1R15A, PRKCD, PRKD2, PRMT7, PROCR, PRR14, PRXL2A, PRXL2B, PSMB8, PSMB9, PTGER4,
PTPN1, PXDN, RABEP2, RAVER1, RBM17, RGS14, RIPK2, RMI2, RPAP1, RPS19BP1, RPS6KA4, RSBN1, RSL1D1, S100A10, S100A11, S1PR2, S1PR5, SBK1, SBNO2, SEPHS2, SEPTIN1, SERBP1, SF3B1, SGF29, SH2B1,
SHISA5, SLC1A5, SLC26A6, SLC37A4, SLC39A8, SLC44A2, SLC7A6, SMAD3, SMAD7, SMPD3, SNAPC4, SNN, SOCS1, SOX4, SPHK2, SPRED2, SRCAP, STAT1, STAT3, STAT4, STIP1, STK11, STMN3, SYNGR1, TAB1,
TAP1, TAP2, TBC1D10B, TDRKH, THEM4, TMEM109, TMEM132A, TMEM268, TMEM9, TNC, TNFAIP3, TNFRSF14, TNFRSF9, TPPP, TRAF3, TRIB1, TRPM2, TRPT1, TSKU, TSPAN14, TTYH3, TUBD1, TUFT1, TYK2, UCKL1,
USF1, VDR, VPS37C, VSIG2, WDR6, WNT4, WSB1, YDJC, ZBTB40, ZBTB46, ZCCHC24, ZDHHC11, ZFP36L1, ZFP90, ZMIZ1, ZNF48, ZNF512B, ZNF688, ZNF689, ZNF747, ZNF768, ZNF771, ZNF785, ZSWIM8

Gene set: ZNF764
